Branchiooculofacial syndrome
Homo sapiens, Enrichr library Rare Diseases AutoRIF ARCHS4 Predictions

Set type: genes associated with a disease
Resource: https://amp.pharm.mssm.edu/geneshot/

Genes (200):
A2ML1, ABCA12, ACVR1B, ADGRA3, ADGRF4, ADGRL2, AFDN, AFF4, AHNAK2, AJUBA, ALMS1, AMOTL1, ANXA8L1, ARHGAP35, ARHGAP39, ARHGEF12, ARHGEF37, ATP2A2, B4GALNT3, BAIAP2L1, C22orf23, CDC42BPB, CDC42BPG, CDH3, CDON,
CDSN, CELSR1, CELSR2, CEP170B, CERS3, CHD4, CHD7, CLCA2, CLDN1, CLIP1, CMTM4, CNOT12, COL17A1, COL4A5, CSNK1E, CTNNA1, CTNND1, CWH43, DAB2IP, DAG1, DDR1, DENND2B, DLG1, DLG5, DOCK1,
DSC2, DSC3, DSG3, DSP, DST, DUOXA1, DVL3, DYNC1H1, EFNB1, EFNB2, EHF, EP400, ESRP1, ESRP2, EVPL, FGFR3, FHIP1A, FLNB, FMR1, FOXP4, FZD1, FZD6, GAS1, GJB3, GJB5,
GPC1, GPR107, GRHL2, GRHL3, GSK3B, GTF2I, GTF3C1, HDLBP, HECTD1, HUWE1, IFFO2, IGSF3, IRF6, IRS1, ITGB6, JUP, KCNJ16, KIAA1217, KIAA1671, KIF13A, KIF1C, KLF5, KRT14, KRT6A, KRT6B,
KTN1, LAD1, LAMA5, LGR4, LIMA1, LRIG3, LRP6, LYPD3, MAPKBP1, MED13, MEGF8, MIB1, MPDZ, MTCL2, MYO1B, MYO5B, NAV2, NCKAP1, NECTIN1, NECTIN4, NEO1, NF1, NFE2L1, NHSL3, NOTCH3,
NR2F2, NSD2, NXN, PARD3, PATJ, PERP, PKP1, PKP3, PLEKHG5, PLXNA1, PLXNB1, PLXNB2, PPL, PPP1R13L, PROM2, PRRC2B, PTGFRN, PTK7, PTPN13, PTPN14, PTPN21, PTPN3, PTPRF, PTPRK, PTPRS,
RAB11FIP5, RAD23B, RAI1, RIPK4, SACK1H, SCRIB, SDC1, SDK1, SEMA3F, SERINC2, SERPINB13, SERPINB5, SETD7, SFN, SH3BP4, SH3PXD2A, SH3RF2, SHROOM3, SLC22A23, SLK, SMAD4, SMO, SUN1, SYNE2, TACC2,
TACSTD2, TANC1, TAOK1, TEAD1, TEAD2, TEAD3, TGM1, TJP1, TMTC2, TNFRSF19, TP63, TRAK1, TRIM29, TRIO, TSPAN9, UBE2H, WDFY3, WWC1, YAP1, YLPM1, ZCCHC14, ZFYVE9, ZNF664, ZNF704, ZNF750
